# ceratobranchial 5 tooth

Organism: Danio rerio
Source: FishEnrichr library Anatomy GeneRIF Predicted zscore
Set type: genes predicted for the term from their co-expression with genes already linked to it

Genes (32):
frem1b fzd7b bmp2a smo cav1 amotl2a vangl2 tfap2c lama1 alcamb dld sec31a bmp3 cd2ap tp63 wnt5b net1 dlx3b cemip2 ism1 gpc4 wls dusp6 notch3 lamb1a
ihhb yap1 gli2a fgfr1a epha4a sparc crabp2a
